# LINC01539

Organism: Homo sapiens
Source: Enrichr library lncHUB lncRNA Co-Expression
Set type: genes whose expression correlates most with the named gene across public RNA-seq samples
Resource: https://amp.pharm.mssm.edu/lnchub/

Genes (100):
ADIG, AFAP1L2, AFF1, BMP8A, C16orf46, C16orf89, C22orf39, CACNA1I, CITED2, CLIC2, CLIC3, CLN5, CPQ, CRYBG3, CRYGN, CTSB, CYRIA, DIO1, DIO2, DRC11, DUOX1, DUOXA1, ECRG4, EGR2, ENTREP1,
FAM167A, FOXE1, GPX3, GRIN2C, HHEX, HIRA, ID4, IFTAP, INPP5J, IPCEF1, ISM1, IYD, KCNAB1, KCNJ16, KHDRBS2, LIPG, LPCAT2, LRRC2, LTA, MATN2, MT1F, MTCH1, MUC15, NKX2-1, NPNT,
OR2A1, OR2A42, OTOS, PAX8, PBX4, PDE8B, PEF1, PKHD1L1, PLA2R1, PLPP3, PPP1R14C, PRKCQ, PRTG, PWWP3B, RFTN1, RGS8, RILPL2, RIOX2, RSPH6A, SDC2, SEMA3D, SLC25A29, SLC26A4, SLC26A7, SLC4A5,
SNX1, SNX5, SORBS2, ST6GAL2, STX12, SYTL3, TBX22, TG, TMEM243, TMEM50B, TMT1A, TPMT, TPO, TRMT9B, TSHR, TXNL1, VEGFC, VSTM4, WBP1L, WDR41, WDR86, WSCD2, ZBED2, ZMAT4, ZNF804B
